Gene list: MED1
Species: Homo sapiens
Database: Harmonizome dataset Pathway Commons Protein-Protein Interactions
Description: mediator complex subunit 1. The activation of gene transcription is a multistep process that is triggered by factors that recognize transcriptional enhancer sites in DNA. These factors work with co-activators to direct transcriptional initiation by the RNA polymerase II apparatus. The protein encoded by this gene is a subunit of the CRSP (cofactor required for SP1 activation) complex, which, along with TFIID, is required for efficient activation by SP1. This protein is also a component of other multisubunit complexes e.g. thyroid hormone receptor-(TR-) associated proteins which interact with TR and facilitate TR function on DNA templates in conjunction with initiation factors and cofactors. It also regulates p53-dependent apoptosis and it is essential for adipogenesis. This protein is known to have the ability to self-oligomerize. [provided by RefSeq, Jul 2008] (NCBI Entrez Gene Database, 5469)
Link: http://www.ncbi.nlm.nih.gov/gene/5469
Set type: interacting protein
Association: protein-protein associations from low-throughput or high-throughput protein-protein interaction data
Measurement: association by data aggregation

Genes (800):
ABCC9 ACAD11 ACAD8 ACIN1 ACLY ACSM2B ACTA1 ACTB ACTL6A ACTN1 ACTN3 ACTR3 AFF1 AFF4 AHCTF1 AHNAK AIFM1 AIMP1 AIMP2 AKAP8 AKAP9 ALYREF ANAPC1 ANAPC2 ANAPC5
ANKFY1 ANXA2 AP2A1 API5 APOD AR ARC ARPC2 ASB2 ASPH ATAD3A ATG2A ATM ATP5F1C ATP5PB AUH AZGP1 BAG2 BAG3 BAIAP2L1 BAZ1A BCLAF1 BICD1 BRCA1 BRD2
BRD4 BRD8 BUD23 BUD31 C19orf53 C1QBP CAPRIN1 CAVIN1 CCAR1 CCDC106 CCDC88C CCNC CCNT1 CCNT2 CCT3 CCT4 CDC16 CDC23 CDC42 CDC5L CDK11B CDK19 CDK2 CDK8 CDK9
CELF1 CGN CHCHD1 CHD9 CHEK1 CHERP CHM CHTF18 CIRBP CKAP4 CKAP5 CLASP2 CLCF1 CLU CMSS1 CNN1 CNTRL COIL COL17A1 COLGALT1 COPB2 COPG2 CPSF1 CPSF2 CPSF6
CPSF7 CPT1A CREBBP CRYBG1 CSDE1 CSE1L CSTF1 CSTF2 CSTF3 CTDP1 CTNNB1 CTNND1 CTTN CWC15 CWC27 DAP3 DARS1 DARS2 DAZAP1 DBN1 DBR1 DCD DDB1 DDX1 DDX17
DDX18 DDX20 DDX21 DDX23 DDX31 DDX39A DDX39B DDX3X DDX41 DDX46 DDX47 DDX5 DDX50 DDX52 DDX54 DDX56 DDX6 DHX15 DHX16 DHX9 DICER1 DIMT1 DIS3 DLGAP4 DNAJA1
DNALI1 DNM2 DNTTIP1 DOK6 EAF1 EAF2 EDC4 EEF1A1 EEF1A2 EEF1E1 EFTUD2 EHHADH EIF2A EIF3A EIF3B EIF3C EIF3D EIF3E EIF3F EIF3G EIF3H EIF3I EIF3K EIF3L EIF3M
EIF4A1 EIF4B EIF4G1 EIF4H ELAVL1 ELL ELL2 ELL3 EMG1 EP300 EPAS1 EPB41L5 EPRS1 EPS15L1 ERC1 ERH ESR1 ESR2 EWSR1 EXOC4 EXOSC10 EXOSC4 EXOSC5 EZH2 FAM120A
FASTKD2 FBL FBXW7 FGFBP1 FIP1L1 FLG FLNB FLNC FMR1 FTSJ3 FUBP1 FUBP3 FUS FXR1 FXR2 G3BP1 G3BP2 GABPA GATA1 GATA2 GATA3 GATA4 GATA6 GCC2 GCN1
GEMIN5 GET1 GFAP GIGYF1 GJB5 GNB3 GNL2 GNL3 GOLGA3 GOLGA4 GPN3 GSN GSPT1 GTF2A1 GTF2B GTF2E1 GTF2E2 GTF2F1 GTF2H4 GTF2I GTF3C1 GTF3C2 GTF3C3 GTF3C4 GTF3C5
GTPBP10 GTPBP4 GVINP1 H1-10 H1-2 H1-3 H1-4 H1-5 H2BC12L H4C6 HAUS7 HCFC1 HCFC2 HDAC6 HDLBP HEATR4 HERC2 HNF4A HNRNPA0 HNRNPA1 HNRNPA2B1 HNRNPA3 HNRNPAB HNRNPC HNRNPCL1
HNRNPD HNRNPDL HNRNPF HNRNPH1 HNRNPH2 HNRNPH3 HNRNPK HNRNPL HNRNPM HNRNPR HNRNPU HNRNPUL2 HP1BP3 HPSE HR HSD17B4 HSPA1B HSPA1L HSPA6 HSPA8 HSPA9 HSPD1 HTATSF1 IARS1 IFI16
ILF2 ILF3 IPO4 IQGAP1 KANK2 KANSL3 KARS1 KAT2A KATNAL2 KCTD12 KHDRBS1 KHSRP KIF1A KPNA2 KPNA4 KPNB1 KRI1 LACTB LAD1 LAMB1 LARP1 LARP4 LARS1 LAS1L LDHA
LDHB LIG3 LIMA1 LMNA LONP1 LRPPRC LRRC1 LRRC59 LSM2 LSM3 LSM6 LSM7 LUC7L3 LYAR MAP4 MAPK1 MAPK3 MARS1 MATR3 MCM3 MCM4 MCM5 MDM2 MED10 MED11
MED12 MED13 MED13L MED14 MED15 MED16 MED17 MED18 MED19 MED20 MED21 MED22 MED23 MED24 MED25 MED26 MED27 MED28 MED29 MED30 MED31 MED4 MED6 MED7 MED8
MED9 MGME1 MIDEAS MKI67 MLLT1 MOGS MRM1 MRPL11 MRPL44 MRPL45 MRPS11 MRPS14 MRPS15 MRPS18B MRPS18C MRPS2 MRPS21 MRPS22 MRPS23 MRPS27 MRPS28 MRPS31 MRPS34 MRPS35 MRPS5
MRPS7 MRPS9 MSH2 MSH6 MTA2 MTDH MTHFD1 MTREX MYBBP1A MYC MYH13 MYH14 MYH4 MYH7 MYH7B MYL6 MYLK2 MYO1C MYO1D MYO3B NAA38 NAT10 NBPF8 NCBP1 NCOA1
NCOA3 NCOA6 NEBL NEFH NELFB NKRF NOA1 NOC4L NOL8 NOLC1 NONO NOP14 NOP53 NOP56 NOP58 NPM1 NR1H2 NR1I3 NR3C1 NR4A1 NRIP1 NSUN2 NUCLEOLIN NUDT21 NUMA1
NUP205 NUSAP1 P3H1 P4HB PABPC1 PABPC1L PABPC3 PABPC5 PABPN1 PARP1 PBRM1 PCBP1 PCBP2 PELP1 PES1 PIK3R4 PIN1 PIP PKP3 PLEC PLOD3 PNN PNO1 PNPLA6 POLD1
POLD3 POLDIP3 POLR1A POLR1C POLR1E POLR1G POLR2A POLR2B POLR2C POLR2D POLR2E POLR2F POLR2G POLR2H POLR2I POLR2J POLR2K POLR2L POLR3C POM121 POU1F1 PPARA PPARG PPARGC1A PPIG
PPIL4 PPP1CA PPP1R10 PPRC1 PRDX3 PRDX4 PREPL PRKDC PRKRA PROSER2 PRP4K PRPF19 PRPF3 PRPF31 PRPF4 PRPF6 PRPF8 PRPH PRRC2C PSMD1 PSMD12 PSPC1 PTBP1 PTBP3 PTCD3
PTPN23 PUF60 PURA PURB PWP1 QARS QKI RACK1 RALY RANBP2 RANGAP1 RARA RARS1 RARS2 RBM10 RBM14 RBM15 RBM19 RBM25 RBM26 RBM27 RBM28 RBM3 RBM39 RBM42
RBM43 RBM47 RBMX RBMXL2 RECQL RECQL5 RFC1 RFC2 RFC4 RIMS2 RMDN3 RNPS1 RORA RPAP2 RPF2 RPL10A RPL13AP3 RPL17 RPL18A RPL19 RPL21 RPL22 RPL23 RPL23A RPL24
RPL26 RPL27A RPL29 RPL31 RPL32 RPL35 RPL36 RPL36A RPL36AL RPL38 RPL3L RPL5 RPL7 RPL7A RPL8 RPLP0 RPP38 RPS10 RPS11 RPS12 RPS13 RPS14 RPS15A RPS16 RPS17
RPS18 RPS2 RPS23 RPS24 RPS25 RPS26 RPS27 RPS27L RPS28 RPS29 RPS3 RPS3A RPS4X RPS4Y1 RPS6 RPS7 RPS8 RPS9 RRBP1 RRP1 RRP12 RRP1B RSL1D1 RTCB RTRAF
RUVBL1 RXRA RXRB S100A10 SAFB2 SART1 SCN1A SEMG2 SENP3 SEPTIN2 SEPTIN7 SEPTIN9 SERBP1 SETD7 SF3A1 SF3A2 SF3A3 SF3B1 SF3B2 SF3B3 SF3B4 SF3B5 SFPQ SGPL1 SHMT2
SHROOM3 SIN3A SIPA1L2 SLC1A2 SLC1A3 SLC25A3 SLC7A6 SLIRP SMARCA4 SMARCA5 SMARCB1 SMARCC1 SMARCC2 SMARCD1 SMARCE1 SMC1A SMC4 SMN2 SMTN SND1 SNRNP200 SNRNP70 SNRPA1 SNRPB2 SNRPD1
SNRPD2 SNRPD3 SOX15 SPATS2L SPOUT1 SPRR1B SPTBN2 SREBF1 SREBF2 SREK1 SRP14 SRP9 SRPRB SRRM2 SRSF1 SRSF11 SRSF2 SRSF3 SRSF4 SRSF5 SRSF6 SSBP1 SSR1 STAU1 STK31
STN1 STRAP SUB1 SUPT3H SUPT5H SUPT7L SURF6 SYNCRIP SYNE1 SYNGAP1 TADA2A TAF1 TAF10 TAF11 TAF13 TAF15 TAF2 TAF3 TAF4 TAF4B TAF5 TAF6 TAF7 TAF8 TAF9
TARDBP TBP TCOF1 TDRD5 TEX10 TFAM TFB2M TGS1 THOC6 THRA THRAP3 THRB TIAL1 TMEM109 TMEM214 TMLHE TMPO TOGARAM1 TOX4 TP53 TRIM24 TRIM25 TRIM28 TRIM29 TRIP4
TRMT112 TRMT6 TRMT61A TRRAP TSLIG3B TTC21B TTK TTN TUBB TUFM U2AF1 U2AF2 U2SURP UBA52 UBB UBC UBN1 UBR3 UBR5 UBTF USP10 USP39 VDR VIM VMAC
VPS41 WDR18 WDR62 WNK4 XRCC5 XRCC6 XRN2 YARS2 YTHDF3 YWHAH YWHAQ ZBTB9 ZC3H13 ZC3H15 ZC3H18 ZC3HAV1 ZCCHC10 ZCCHC8 ZFP91 ZFR ZNF281 ZNF326 ZNF512B ZNF638 ZSWIM9
